Organism: Homo sapiens
Source: miEAA, NPInter mature

microRNAs (3):
hsa-miR-3184-3p, hsa-miR-330-3p, hsa-miR-744-3p

microRNA set: LYPLA2
